Cytokine receptor deficiency
Homo sapiens, Enrichr library Rare Diseases AutoRIF ARCHS4 Predictions

Set type: genes associated with a disease
Resource: https://amp.pharm.mssm.edu/geneshot/

Genes (200):
ACSL1, ADA2, ADAM8, ADGRE2, ADGRE5, ADORA2A, AMPD3, AOAH, AP5B1, APOBR, APOL3, AQP9, ARAP1, ARHGAP27, ARHGAP30, ARHGAP45, ARID5A, ARRB2, BCL3, C3AR1, C5AR1, CASP4, CASP5, CCR1, CCR5,
CCRL2, CD274, CD4, CD40, CD48, CD53, CD68, CEBPB, CLEC4E, CMPK2, CORO1A, CSF2RB, CSK, CTSS, CTSZ, CYBA, CYTH1, CYTH4, DHX58, DOCK2, DTX3L, EFHD2, EHD1, ELF4, ELL,
EMILIN2, EPSTI1, FCER1G, FCGRT, FGR, FMNL1, GBP1, GBP2, GMIP, GNAI2, GPR132, GPR84, GPSM3, GRAMD1A, GRN, HCK, HCLS1, HELZ2, HLA-A, HLA-B, HLA-DRB1, HLA-E, ICAM1, IFI30, IFI35,
IFIH1, IFIT3, IFNGR2, IL10RA, IL17RA, IL1RN, IL4R, IL6R, IRF1, IRF5, IRF7, IRF9, ISG20, ITGAX, LACTB, LAPTM5, LCP1, LCP2, LGALS9, LILRA6, LILRB1, LILRB2, LILRB3, LILRB4, LITAF,
LSP1, LYN, MAN2B1, MGAT1, MMP19, MOB3C, MPEG1, MSC, MX2, MYO1F, MYO1G, MYO9B, NCF1, NCF1B, NCF1C, NCF2, NCKAP1L, NFKB1, NFKB2, NFKBIE, NINJ1, NLRC5, NOD2, NPL, OAS1,
OAS2, OASL, OGFR, OSCAR, PARP10, PARP12, PARP14, PFKFB3, PIK3AP1, PIK3R5, PILRA, PIM3, PLAUR, PLEKHO1, PLEKHO2, PML, PPP1R18, PRKCD, PTAFR, PTPN6, RASSF5, RELB, RHOG, RIN3, RNF19B,
RPS6KA1, RUNX3, SBNO2, SECTM1, SIGLEC1, SIGLEC9, SIRPA, SLAMF1, SLAMF7, SLC15A3, SLC2A6, SLC43A2, SMAP2, SOCS1, SOCS3, SOD2, SPI1, SQOR, STAT5A, STAT6, STK40, STX11, STXBP2, SUSD6, TAP1,
TBXAS1, TCIRG1, THEMIS2, TICAM1, TLR2, TLR8, TMEM127, TNF, TNFAIP2, TNFAIP8, TNFRSF14, TNFRSF1B, TNIP1, TOM1, TRAF1, TRIM25, TYMP, TYROBP, UNC93B1, VASP, VAV1, WAS, WIPF1, ZC3H12A, ZNFX1
